# facio-acoustic ganglion complex

Organism: Mus musculus
Source: Alliance of Genome Resources curated wild-type expression
Aspect: anatomical structure

Genes expressed here (31):
- Adcyap1 (adenylate cyclase activating polypeptide 1): (TS17, RNA in situ) PMID:9689127
- Bmp4 (bone morphogenetic protein 4): (TS16, immunohistochemistry) PMID:12619129
- Cyp26a1 (cytochrome P450, family 26, subfamily a, polypeptide 1): (TS17, RNA in situ) PMID:17047027
- Erbb3 (erb-b2 receptor tyrosine kinase 3): (TS17, RNA in situ) PMID:25038043
- Eya1 (EYA transcriptional coactivator and phosphatase 1): (TS17, RNA in situ) PMID:9006082
- Eya2 (EYA transcriptional coactivator and phosphatase 2): (TS17, RNA in situ) PMID:9006082; (TS17, knock-in reporter) PMID:33715274
- Fgf10 (fibroblast growth factor 10): (TS17, RNA in situ) PMID:16916509
- Fgf3 (fibroblast growth factor 3): (TS16, RNA in situ) PMID:8631508; (TS17, RNA in situ) PMID:10471511
- Gprin1 (G protein-regulated inducer of neurite outgrowth 1): (TS16, RNA in situ) PMID:18729205
- Hes6 (hairy and enhancer of split 6): (TS16, RNA in situ) PMID:11044617
- Hoxa2 (homeobox A2): (TS17, RNA in situ) PMID:26303204
- Isl1 (ISL1 transcription factor, LIM/homeodomain): (TS17, immunohistochemistry) PMID:21674689
- Nefm (neurofilament, medium polypeptide): (TS17, immunohistochemistry) PMID:26746790; (TS17, immunohistochemistry) PMID:33505317; 1 more
- Neurod1 (neurogenic differentiation 1): (TS17, RNA in situ) PMID:16452098; (TS16, RNA in situ) PMID:19619645
- Nhlh1 (nescient helix loop helix 1): (TS17, RNA in situ) PMID:10079519
- Nnat (neuronatin): (TS16, RNA in situ) PMID:7556909
- Nrg1 (neuregulin 1): (TS16, RNA in situ) PMID:9342050
- Olfm1 (olfactomedin 1): (TS16, RNA in situ) PMID:12385760
- Phox2a (paired-like homeobox 2a): (TS16, immunohistochemistry) PMID:14627646
- Ret (ret proto-oncogene): (TS17, RNA in situ) PMID:12759189
- Rgs4 (regulator of G-protein signaling 4): (TS16, RNA in situ) PMID:14627646
- Rhbdl3 (rhomboid like 3): (TS16, RNA in situ) PMID:11900977
- Sall1 (spalt like transcription factor 1): (TS16, RNA in situ) PMID:11231076
- Sall3 (spalt like transcription factor 3): (TS16, RNA in situ) PMID:11231076
- Shox2 (SHOX homeobox 2): (TS16, RNA in situ) PMID:9466998
- Smarca4 (SWI/SNF related, matrix associated, actin dependent regulator of chromatin, subfamily a, member 4): (TS16, RNA in situ) PMID:22513373
- Smarcc2 (SWI/SNF related BAF chromatin remodeling complex subunit C2): (TS16, RNA in situ) PMID:22513373
- Sox10 (SRY (sex determining region Y)-box 10): (TS17, RNA in situ) PMID:9560246
- Tubb3 (tubulin, beta 3 class III): (TS16, immunohistochemistry) PMID:9539122; (TS17, immunohistochemistry) PMID:32147304
- Ubac1 (ubiquitin associated domain containing 1): (TS17, RNA in situ) PMID:26303204
- Zeb1 (zinc finger E-box binding homeobox 1): (TS17, knock-in reporter) PMID:42121129

Identifier: EMAPA:16794
Parent terms: is a cranial ganglion
